GO term: mitotic sister chromatid separation
Species: Homo sapiens
Database: Gene Ontology annotations
Description: The process in which sister chromatids are physically detached from each other during mitosis.
Identifier: GO:0051306
Synonyms: mitotic sister chromatid resolution; sister chromatid separation during mitosis
Parent terms: is a chromosome separation; is a mitotic cell cycle process; part of mitotic sister chromatid segregation
Aspect: biological process
Evidence codes: IBA biological aspect of ancestor; IEA electronic annotation; IMP mutant phenotype; ISS sequence or structural similarity; TAS traceable author statement

Genes annotated directly (4):
- DIS3L2 (DIS3 like 3'-5' exoribonuclease 2): involved in, IMP PMID:22306653
- ESPL1 (extra spindle pole bodies like 1, separase): involved in, TAS
- NCAPH2 (non-SMC condensin II complex subunit H2): involved in, IBA
- TEX14 (testis expressed 14, intercellular bridge forming factor): involved in, IEA; ISS; IBA
